microRNA set: negative regulation of neural precursor cell proliferation (GO:2000178)
Species: Homo sapiens
Database: miEAA, GO Annotations indirect mature

microRNAs (39):
- hsa-miR-1343-3p
- hsa-miR-5197-5p
- hsa-miR-4786-3p
- hsa-miR-6811-5p
- hsa-miR-3150b-3p
- hsa-miR-3605-3p
- hsa-miR-216a-5p
- hsa-miR-671-5p
- hsa-miR-4772-3p
- hsa-miR-6890-3p
- hsa-miR-6783-3p
- hsa-miR-1304-3p
- hsa-miR-652-3p
- hsa-miR-6742-3p
- hsa-miR-146a-5p
- hsa-miR-4784
- hsa-miR-6736-3p
- hsa-miR-191-5p
- hsa-miR-17-5p
- hsa-miR-6847-5p
- hsa-miR-27a-3p
- hsa-miR-1253
- hsa-miR-1-3p
- hsa-miR-6774-3p
- hsa-miR-6787-3p
- hsa-miR-4434
- hsa-miR-4516
- hsa-miR-5197-3p
- hsa-miR-324-3p
- hsa-miR-5703
- hsa-miR-375-3p
- hsa-miR-448
- hsa-miR-939-3p
- hsa-miR-6722-5p
- hsa-miR-26b-5p
- hsa-miR-124-3p
- hsa-miR-6852-5p
- hsa-miR-6804-5p
- hsa-miR-6511b-5p
